Organism: Homo sapiens
Source: Enrichr library Rare Diseases AutoRIF Gene Lists
Set type: genes associated with a disease
Resource: https://amp.pharm.mssm.edu/geneshot/

Genes (122):
A2ML1, ABO, ACE, ADA, AFM, AGA, ARVCF, ATP2A2, ATP2C1, BAD, BAX, BCR, BOLL, C2, C3, C4A, C4B, C5, C6, C7, C9, CA2, CAD, CASP3, CASP8,
CAST, CCL17, CCL5, CD14, CD19, CD1A, CD24, CD27, CD28, CD34, CD38, CD4, CD40, CD44, CD5, CD68, CHIA, CIC, CRP, CSK, CTLA4, CTNNB1, DCPS, DR1, DSC1,
DSC2, DSC3, DSG1, DSG2, DSG3, DSG4, DSP, DST, EGF, EGFR, EPCAM, F12, FAS, FES, FOXP3, FRY, GAN, HLA-A, HLA-B, HLA-C, HLA-DQA1, HLA-DQB1, HLA-DRA, HLA-DRB1, HP,
ICAM1, IL10, IL17C, IL21, IL6, ITCH, JUP, KIT, KY, LAT, MAL, MARCO, MIF, MSN, MTOR, MYC, MYZAP, NODAL, NOS2, NOTCH1, PALM, PAM, PERP, PKP3, PLAUR,
PLEC, PNP, POMC, PPL, RAG2, RAN, REN, RHO, RHOA, SCD, SRC, ST18, STAR, TARS1, TF, TG, TLE5, TNF, TNFSF13B, TPMT, TPO, TTPA

Set: Pemphigus
